Gene set: 17150101-TableS1k
Species: Homo sapiens
Database: Harmonizome dataset GeneSigDB Published Gene Signatures
Study: PMID:17150101
Link: http://genesigdb.org/genesigdb/signaturedetail.jsp?signatureId=17150101-TableS1k
Set type: PubMedID
Association: gene-PubMedID associations by PubMedID of publication reporting gene signature
Measurement: association by data aggregation

Genes (21):
- NFKBIZ (NFKB inhibitor zeta)
- CDKN1A (cyclin dependent kinase inhibitor 1A)
- ARHGAP26 (Rho GTPase activating protein 26)
- SERPINA1 (serpin family A member 1)
- TFF3 (trefoil factor 3)
- GSDME (gasdermin E)
- NLGN1 (neuroligin 1)
- NUCB2 (nucleobindin 2)
- RPS27L (ribosomal protein S27 like)
- FABP6 (fatty acid binding protein 6)
- NR2F1 (nuclear receptor subfamily 2 group F member 1)
- SORBS2 (sorbin and SH3 domain containing 2)
- DACH1 (dachshund family transcription factor 1)
- FURIN (furin, paired basic amino acid cleaving enzyme)
- OPTN (optineurin)
- ASB5 (ankyrin repeat and SOCS box containing 5)
- THRSP (thyroid hormone responsive)
- MAN1C1 (mannosidase alpha class 1C member 1)
- NELL1 (neural EGFL like 1)
- AMIGO2 (adhesion molecule with Ig like domain 2)
- ABAT (4-aminobutyrate aminotransferase)
